UBL4A (Homo sapiens): relations recorded in curated interaction databases

UBL4A interacts with ABCG2 (BioGRID) [PMID 32645369]; ACAT1 (BioGRID) [PMID 22939629]; ACBD5 (BioGRID) [PMID 34079125]; ACTA1 (BioGRID) [PMID 23246001]; ACTA2 (BioGRID) [PMID 23246001]; ACTB (BioGRID) [PMID 23246001]; ACTC1 (BioGRID) [PMID 23246001]; ACTG1 (BioGRID) [PMID 23246001]; ACTG2 (BioGRID) [PMID 23246001]; AMBRA1 (BioGRID) [PMID 25499913]; AMFR (BioGRID) [PMID 21636303, 24424410]; ANAPC4 (BioGRID) [PMID 29549242]; APOL2 (IntAct/BioGRID) [PMID 26496610]; APP (BioGRID) [PMID 21832049]; ARL6IP5 (BioGRID) [PMID 23246001]; ATF1 (BioGRID) [PMID 23246001]; ATP5F1A (BioGRID) [PMID 23246001]; ATP5F1B (BioGRID) [PMID 23246001]; ATP5MK (BioGRID) [PMID 23246001]; ATP5PD (BioGRID) [PMID 23246001]; ATP5PO (BioGRID) [PMID 23246001]; ATXN3 (BioGRID) [PMID 30455355]; AUP1 (BioGRID) [PMID 23246001]; BAG6 (IntAct/BioGRID) [PMID 19615732, 20676083, 21636303, 23246001, 24581120, 24981174 and 7 more]; BCAP31 (BioGRID) [PMID 23246001, 34079125].
UBL4A interacts with C1QBP (BioGRID) [PMID 23246001]; CANX (BioGRID) [PMID 23246001]; CCAR1 (BioGRID) [PMID 23246001]; CD320 (BioGRID) [PMID 23246001]; CDC5L (IntAct/BioGRID) [PMID 20467437]; CDCA7L (IntAct/BioGRID) [PMID 25416956]; CDIPT (BioGRID) [PMID 23246001]; CDK18 (IntAct/BioGRID) [PMID 23602568, 26496610]; CDK8 (IntAct/BioGRID) [PMID 26496610]; CDK9 (BioGRID) [PMID 17643375]; CDV3 (BioGRID) [PMID 22939629]; CEP170P1 (IntAct/BioGRID) [PMID 26496610]; CERK (IntAct/BioGRID) [PMID 26496610]; CFTR (IntAct) [PMID 36012204]; CHAT (IntAct) [PMID 32814053]; CLNS1A (BioGRID) [PMID 23246001]; CLTC (BioGRID) [PMID 23246001]; CORO1C (BioGRID) [PMID 23246001]; CPD (BioGRID) [PMID 23246001]; CS (BioGRID) [PMID 23246001]; CTTN (BioGRID) [PMID 22939629]; DDI2 (IntAct/BioGRID) [PMID 30021884]; DDX20 (BioGRID) [PMID 23246001]; DEPTOR (BioGRID) [PMID 35216969]; DHCR24 (BioGRID) [PMID 23246001].
UBL4A interacts with DIABLO (BioGRID) [PMID 23246001]; DNAJC5G (BioGRID) [PMID 33957083]; DUSP2 (BioGRID) [PMID 27432908]; DUT (BioGRID) [PMID 22939629]; EEF1A1 (BioGRID) [PMID 23246001]; EEF1AKMT3 (BioGRID) [PMID 23349634]; EEF2 (BioGRID) [PMID 23246001]; EGLN3 (BioGRID) [PMID 26972000]; ERH (BioGRID) [PMID 23246001]; ERLIN2 (BioGRID) [PMID 23246001]; ERP27 (IntAct/BioGRID) [PMID 32296183]; FAF1 (BioGRID) [PMID 24885147]; FAF2 (IntAct/BioGRID) [PMID 19615732, 23246001, 23665563]; FAM162A (BioGRID) [PMID 23246001]; FAM20B (BioGRID) [PMID 23246001]; FBXO7 (BioGRID) [PMID 34060591]; FDFT1 (BioGRID) [PMID 23246001]; FGFR3 (IntAct) [PMID 32814053]; FOXA1 (BioGRID) [PMID 30572598]; FUS (BioGRID) [PMID 23246001]; FUZ (BioGRID) [PMID 33961781]; FZR1 (BioGRID) [PMID 33306668]; GEMIN4 (BioGRID) [PMID 23246001]; GEMIN5 (BioGRID) [PMID 23246001]; GET3 (IntAct/BioGRID) [PMID 19615732, 23246001, 33961781].
UBL4A interacts with GET4 (IntAct/BioGRID) [PMID 19615732, 23246001, 26186194, 28514442, 33961781, 34887561 and 1 more]; HACD3 (BioGRID) [PMID 23246001]; HIPK4 (BioGRID) [PMID 23602568]; HNRNPA2B1 (BioGRID) [PMID 23246001]; HNRNPAB (BioGRID) [PMID 23246001]; HNRNPC (BioGRID) [PMID 23246001]; HNRNPF (BioGRID) [PMID 23246001]; HNRNPH1 (BioGRID) [PMID 23246001]; HNRNPH2 (BioGRID) [PMID 23246001]; HNRNPK (BioGRID) [PMID 23246001]; HNRNPL (BioGRID) [PMID 23246001]; HNRNPM (BioGRID) [PMID 23246001]; HNRNPR (BioGRID) [PMID 23246001]; HNRNPU (BioGRID) [PMID 23246001]; HSD17B12 (BioGRID) [PMID 23246001]; HSP90AA1 (BioGRID) [PMID 23246001]; HSP90AB1 (BioGRID) [PMID 23246001]; HSP90AB3P (BioGRID) [PMID 23246001]; HSPA1A (BioGRID) [PMID 23246001]; HSPA1B (BioGRID) [PMID 23246001]; HSPA1L (BioGRID) [PMID 23246001]; HSPA2 (BioGRID) [PMID 23246001]; HSPA4 (BioGRID) [PMID 23246001]; HSPA5 (IntAct/BioGRID) [PMID 23246001, 26496610]; HSPA6 (BioGRID) [PMID 23246001].
UBL4A interacts with HSPA7 (BioGRID) [PMID 23246001]; HSPA8 (BioGRID) [PMID 23246001]; HSPA9 (BioGRID) [PMID 23246001]; HSPB1 (BioGRID) [PMID 23246001]; HSPD1 (BioGRID) [PMID 23246001]; HTT (IntAct/BioGRID) [PMID 25959826]; HUWE1 (IntAct/BioGRID) [PMID 19615732, 25147182]; ILF2 (BioGRID) [PMID 23246001]; ILF3 (BioGRID) [PMID 23246001]; ILVBL (BioGRID) [PMID 23246001]; IP6K3 (IntAct/BioGRID) [PMID 26496610]; JAK1 (BioGRID) [PMID 23246001]; KCNK3 (IntAct) [PMID 36012204]; KHSRP (BioGRID) [PMID 23246001]; KIF21A (IntAct/BioGRID) [PMID 26496610]; KIF21B (IntAct/BioGRID) [PMID 26496610]; KIF2A (IntAct/BioGRID) [PMID 26496610]; KPNA2 (BioGRID) [PMID 23246001]; KPNB1 (BioGRID) [PMID 23246001]; LAMP1 (BioGRID) [PMID 23246001]; LDHB (BioGRID) [PMID 23246001]; LMAN2 (BioGRID) [PMID 23246001]; LMBR1L (BioGRID) [PMID 31073040]; LRRC59 (BioGRID) [PMID 23246001]; MAP1B (BioGRID) [PMID 35777956].
UBL4A interacts with MAP3K3 (IntAct) [PMID 14743216]; MAPK3 (IntAct/BioGRID) [PMID 26496610]; MAPK6 (IntAct/BioGRID) [PMID 26972000]; MEOX2 (IntAct/BioGRID) [PMID 25416956]; METTL23 (BioGRID) [PMID 23349634]; MOGS (BioGRID) [PMID 23246001]; MOV10 (BioGRID) [PMID 22658674]; MRPL53 (BioGRID) [PMID 22939629]; MRPS22 (BioGRID) [PMID 23246001]; MST1R (IntAct/BioGRID) [PMID 35384245]; MYEOV (BioGRID) [PMID 33961781]; NCBP1 (IntAct/BioGRID) [PMID 26496610]; NCL (BioGRID) [PMID 23246001]; NDUFA2 (BioGRID) [PMID 22939629]; NDUFA4 (BioGRID) [PMID 23246001]; NDUFA7 (BioGRID) [PMID 22939629]; NPLOC4 (IntAct/BioGRID) [PMID 19615732]; NPM1 (BioGRID) [PMID 23246001]; NXF1 (BioGRID) [PMID 22658674]; OGT (BioGRID) [PMID 23246001]; OTUB1 (IntAct/BioGRID) [PMID 26752685]; P4HA1 (BioGRID) [PMID 23246001]; P4HB (BioGRID) [PMID 23246001]; PA2G4 (BioGRID) [PMID 23246001]; PABPC1 (BioGRID) [PMID 23246001].
UBL4A interacts with PABPC4 (BioGRID) [PMID 23246001]; PAEP (IntAct/BioGRID) [PMID 26496610]; PCBP1 (BioGRID) [PMID 23246001]; PCBP2 (BioGRID) [PMID 23246001]; PDE12 (IntAct/BioGRID) [PMID 19615732]; PER2 (IntAct/BioGRID) [PMID 32296183]; PGRMC1 (BioGRID) [PMID 23246001]; PHB1 (BioGRID) [PMID 23246001]; PHB2 (BioGRID) [PMID 23246001]; PLOD2 (BioGRID) [PMID 23246001]; PPIB (BioGRID) [PMID 22939629]; PQBP1 (BioGRID) [PMID 22939629]; PRAME (BioGRID) [PMID 22912744]; PRDX1 (BioGRID) [PMID 23246001]; PRDX4 (BioGRID) [PMID 23246001]; PRICKLE3 (IntAct/BioGRID) [PMID 26496610]; PRKCA (BioGRID) [PMID 33961781]; PRKD3 (BioGRID) [PMID 23246001]; PRKN (BioGRID) [PMID 29180628]; PRMT5 (BioGRID) [PMID 23246001]; PRPF31 (BioGRID) [PMID 23246001]; PSMB2 (BioGRID) [PMID 32723828]; PSMD14 (BioGRID) [PMID 28821611]; PXMP2 (BioGRID) [PMID 34079125]; RAB10 (BioGRID) [PMID 23246001].
UBL4A interacts with RAB11A (BioGRID) [PMID 35271311]; RAB13 (BioGRID) [PMID 23246001]; RAB14 (BioGRID) [PMID 23246001]; RAB15 (BioGRID) [PMID 23246001]; RAB1A (BioGRID) [PMID 23246001]; RAB1B (BioGRID) [PMID 23246001]; RAB35 (BioGRID) [PMID 23246001]; RAB39A (BioGRID) [PMID 23246001]; RAB7A (BioGRID) [PMID 35271311]; RAB8A (BioGRID) [PMID 23246001]; RAB8B (BioGRID) [PMID 23246001]; RACK1 (BioGRID) [PMID 23246001]; RARA (BioGRID) [PMID 23246001]; RB1 (IntAct/BioGRID) [PMID 26496610]; RBM27 (BioGRID) [PMID 22939629]; RER1 (BioGRID) [PMID 23246001]; RFXANK (IntAct/BioGRID) [PMID 25752541]; RIOK1 (BioGRID) [PMID 23246001, 29384474]; RIPK4 (IntAct/BioGRID) [PMID 26972000]; RMND5A (BioGRID) [PMID 29911972]; RNF126 (BioGRID) [PMID 23246001, 27193484]; RNF185 (BioGRID) [PMID 17558393]; RNF31 (BioGRID) [PMID 27545878]; RNF43 (BioGRID) [PMID 35676246]; RPL10 (BioGRID) [PMID 23246001].
UBL4A interacts with RPL10A (BioGRID) [PMID 23246001]; RPL11 (BioGRID) [PMID 23246001]; RPL12 (BioGRID) [PMID 23246001]; RPL13 (BioGRID) [PMID 23246001]; RPL13A (BioGRID) [PMID 23246001]; RPL14 (BioGRID) [PMID 23246001]; RPL15 (BioGRID) [PMID 23246001]; RPL18 (BioGRID) [PMID 23246001]; RPL18A (BioGRID) [PMID 23246001]; RPL19 (BioGRID) [PMID 23246001]; RPL21 (BioGRID) [PMID 23246001]; RPL22 (BioGRID) [PMID 23246001]; RPL23 (BioGRID) [PMID 23246001]; RPL23A (BioGRID) [PMID 23246001]; RPL24 (BioGRID) [PMID 23246001]; RPL26 (BioGRID) [PMID 23246001]; RPL27 (BioGRID) [PMID 23246001]; RPL27A (BioGRID) [PMID 23246001]; RPL28 (BioGRID) [PMID 23246001]; RPL29 (BioGRID) [PMID 23246001]; RPL3 (BioGRID) [PMID 23246001]; RPL30 (BioGRID) [PMID 23246001]; RPL31 (BioGRID) [PMID 23246001]; RPL32 (BioGRID) [PMID 23246001]; RPL34 (BioGRID) [PMID 23246001].
UBL4A interacts with RPL36 (BioGRID) [PMID 23246001]; RPL36AL (BioGRID) [PMID 23246001]; RPL37A (BioGRID) [PMID 23246001]; RPL38 (BioGRID) [PMID 23246001]; RPL4 (BioGRID) [PMID 23246001]; RPL5 (BioGRID) [PMID 23246001]; RPL6 (BioGRID) [PMID 23246001]; RPL7 (BioGRID) [PMID 23246001]; RPL7A (BioGRID) [PMID 23246001]; RPL8 (BioGRID) [PMID 23246001]; RPL9 (BioGRID) [PMID 23246001]; RPL9P7 (BioGRID) [PMID 23246001]; RPL9P8 (BioGRID) [PMID 23246001]; RPLP0 (BioGRID) [PMID 23246001]; RPLP1 (BioGRID) [PMID 23246001]; RPLP2 (BioGRID) [PMID 23246001]; RPN1 (BioGRID) [PMID 23246001]; RPN2 (BioGRID) [PMID 23246001]; RPS10 (BioGRID) [PMID 23246001]; RPS11 (BioGRID) [PMID 23246001]; RPS12 (BioGRID) [PMID 23246001]; RPS14 (BioGRID) [PMID 23246001]; RPS15A (BioGRID) [PMID 23246001]; RPS16 (BioGRID) [PMID 23246001]; RPS17 (BioGRID) [PMID 23246001].
UBL4A interacts with RPS18 (BioGRID) [PMID 23246001]; RPS19 (BioGRID) [PMID 22939629, 23246001]; RPS2 (BioGRID) [PMID 23246001]; RPS20 (BioGRID) [PMID 23246001]; RPS21 (BioGRID) [PMID 23246001]; RPS24 (BioGRID) [PMID 23246001]; RPS25 (BioGRID) [PMID 23246001]; RPS26 (BioGRID) [PMID 23246001]; RPS27 (BioGRID) [PMID 23246001]; RPS27A (BioGRID) [PMID 23246001]; RPS28 (BioGRID) [PMID 22939629]; RPS3 (BioGRID) [PMID 23246001]; RPS3A (BioGRID) [PMID 23246001]; RPS4X (BioGRID) [PMID 23246001]; RPS5 (BioGRID) [PMID 23246001]; RPS6 (BioGRID) [PMID 23246001]; RPS6KB1 (IntAct/BioGRID) [PMID 28514442, 33961781]; RPS7 (BioGRID) [PMID 23246001]; RPS8 (BioGRID) [PMID 23246001]; RPS9 (BioGRID) [PMID 23246001]; RPSA (BioGRID) [PMID 23246001]; S100P (IntAct/BioGRID) [PMID 32296183]; SARNP (BioGRID) [PMID 22939629]; SCP2 (BioGRID) [PMID 22939629]; SEC22B (BioGRID) [PMID 23246001].
UBL4A interacts with SEC61B (BioGRID) [PMID 20676083, 34079125]; SEM1 (IntAct/BioGRID) [PMID 24811749]; SERPINH1 (BioGRID) [PMID 22939629]; SGTA (IntAct/BioGRID) [PMID 19615732, 23246001, 23533635, 25036637, 25415308, 32296183 and 1 more]; SGTB (IntAct/BioGRID) [PMID 26496610, 32296183]; SHARPIN (BioGRID) [PMID 28775156, 33961781]; SLC25A11 (BioGRID) [PMID 23246001]; SLC25A3 (BioGRID) [PMID 23246001]; SLC25A4 (BioGRID) [PMID 23246001]; SLC25A5 (BioGRID) [PMID 23246001]; SLC25A6 (BioGRID) [PMID 23246001]; SMAD3 (IntAct/BioGRID) [PMID 26496610]; SMN1 (BioGRID) [PMID 23246001]; SMN2 (BioGRID) [PMID 23246001]; SNRNP70 (BioGRID) [PMID 23246001]; SNRPD2 (BioGRID) [PMID 23246001]; SNRPD3 (BioGRID) [PMID 23246001]; SNRPE (BioGRID) [PMID 23246001]; SNW1 (IntAct/BioGRID) [PMID 20467437]; SOD2 (BioGRID) [PMID 22939629]; SPIN1 (BioGRID) [PMID 23246001]; SPINDOC (BioGRID) [PMID 23246001]; SPTAN1 (BioGRID) [PMID 23246001]; SPTBN1 (BioGRID) [PMID 23246001]; SRC (BioGRID) [PMID 33961781].
UBL4A interacts with SRPRA (BioGRID) [PMID 23246001]; SRPRB (BioGRID) [PMID 22939629, 23246001]; SSBP1 (BioGRID) [PMID 22939629, 23246001]; SSR4 (BioGRID) [PMID 23246001]; STX4 (BioGRID) [PMID 23246001]; STX7 (BioGRID) [PMID 23246001]; STXBP3 (BioGRID) [PMID 23246001]; SUGP1 (BioGRID) [PMID 22939629]; SURF4 (BioGRID) [PMID 23246001]; SYNCRIP (BioGRID) [PMID 23246001]; TECR (BioGRID) [PMID 23246001]; TEK (IntAct/BioGRID) [PMID 35384245]; THY1 (BioGRID) [PMID 22939629]; TMED1 (BioGRID) [PMID 23246001]; TMED10 (BioGRID) [PMID 23246001]; TMED2 (BioGRID) [PMID 23246001]; TMED9 (BioGRID) [PMID 23246001]; TNFRSF10A (IntAct/BioGRID) [PMID 30833792]; TOP3B (BioGRID) [PMID 35748872]; TRA (BioGRID) [PMID 21636303]; TRAF4 (IntAct/BioGRID) [PMID 21516116, 25416956, 32296183]; TRAF6 (BioGRID) [PMID 31451677]; TRIM54 (IntAct/BioGRID) [PMID 32296183]; TUBA1A (BioGRID) [PMID 23246001]; TUBA1B (BioGRID) [PMID 23246001].
UBL4A interacts with TUBA1C (BioGRID) [PMID 23246001]; TUBA3C (BioGRID) [PMID 23246001]; TUBA3D (BioGRID) [PMID 23246001]; TUBA3E (BioGRID) [PMID 23246001]; TUBA8 (BioGRID) [PMID 23246001]; TUBB (BioGRID) [PMID 23246001]; TUBB4A (BioGRID) [PMID 23246001]; TUBB4B (BioGRID) [PMID 23246001]; TUBB7P (BioGRID) [PMID 23246001]; TUBB8 (BioGRID) [PMID 23246001]; TUFM (BioGRID) [PMID 23246001]; TXN (BioGRID) [PMID 23246001]; UBA52 (BioGRID) [PMID 23246001]; UBB (BioGRID) [PMID 23246001]; UBC (BioGRID) [PMID 16196087, 23246001]; UBE2G2 (BioGRID) [PMID 23246001]; UBE2K (IntAct/BioGRID) [PMID 26496610]; UBL4B (BioGRID) [PMID 33961781]; UBQLN1 (BioGRID) [PMID 23246001]; UBXN1 (BioGRID) [PMID 26389662, 29685906]; UFD1 (IntAct/BioGRID) [PMID 19615732]; ULK4 (IntAct/BioGRID) [PMID 32707033]; UQCRC1 (BioGRID) [PMID 23246001]; USP13 (IntAct/BioGRID) [PMID 19615732, 24424410]; VAPB (BioGRID) [PMID 23246001, 24885147].
UBL4A interacts with VCP (BioGRID) [PMID 21636303, 23246001]; VPS26A (IntAct/BioGRID) [PMID 26496610]; WDR20 (IntAct/BioGRID) [PMID 19615732]; WDR77 (BioGRID) [PMID 23246001]; YWHAE (BioGRID) [PMID 23246001]; ZBTB2 (BioGRID) [PMID 33301849]; ZRANB1 (BioGRID) [PMID 33853758, 35944360].
UBL4A is in a complex with BAG6 (IntAct/CORUM) [PMID 14681455, 20676083, 21636303, 23246001, 25535373]; GET4 (IntAct/CORUM) [PMID 14681455, 20676083, 21636303, 23246001, 25535373].